Set: D,L-2-hydroxyglutaric aciduria ORPHA:356978
Species: Homo sapiens
Database: Enrichr library Orphanet Augmented 2021
Set type: genes associated with a disease
Resource: http://www.orphadata.org/

Genes (101):
ADISSP, ADRM1, AKR7A2, APRT, ARHGDIA, ATAD3A, AURKAIP1, C8orf82, CHMP1A, COASY, COPE, CORO1B, CPTP, CYC1, DGCR6L, DHCR7, DYNC2I2, ECHS1, ECI1, EIF5A, FAAP100, FAM174C, FAM234A, FARSA, FBXL6,
FBXW9, FPGS, GFER, GIPC1, GPAA1, GPS1, GPX4, HGH1, HMG20B, HSD17B10, HSPBP1, ISOC2, JMJD8, LMAN2, LRRC45, LSM4, LYPLA2, METTL26, MIF, MLF2, MLST8, MPG, MRPL12, MRPL28, MRPL38,
MRPS2, MRPS34, MVD, MZT2B, NCLN, NELFB, NOC4L, NR2F6, NTHL1, P4HB, PCYT2, PEMT, PHPT1, POLD2, POLR2E, PPP1R14B, PRKCSH, PTBP1, PTGES2, PUF60, PUSL1, RBM42, RFNG, RPL8, RPUSD1,
SAC3D1, SCYL1, SDF4, SH3GL1, SLC25A1, SLC25A10, SLC33A2, SLC4A2, SLC52A2, SSNA1, STRA13, STUB1, TBL3, THAP4, TMEM141, TMEM161A, TMUB1, TRAF7, TRIM28, TTLL12, TUFM, UNC45A, VARS1, WDR18, YIF1A,
YIPF2
